albendazole
Homo sapiens, DSigDB

Evidence: PubChem bioassay activity

Targets (19):
- ABCB1 (ATP binding cassette subfamily B member 1)
- AHR (aryl hydrocarbon receptor): AhR Potency (uM) 1.87068 uM; Potency 4.522 uM; AhR Potency (uM) 14.2208 uM; Potency 34.3762 uM
- APP (amyloid beta precursor protein)
- AR (androgen receptor): Ratio Potency (uM) 0.256454 uM; Ratio Potency (uM) 0.275357 uM
- ATAD5 (ATPase family AAA domain containing 5): Potency 8.8766 uM
- CYP1A2 (cytochrome P450 family 1 subfamily A member 2)
- ESR1 (estrogen receptor 1): Potency 2.0199 uM
- GMNN (geminin DNA replication inhibitor): Potency 0.4528 uM; Potency 0.5081 uM; Potency 0.7308 uM; Potency 0.8199 uM
- HSPB1 (heat shock protein family B (small) member 1): Ratio Potency (uM) 16.7198 uM; Potency 21.8724 uM; Ratio Potency (uM) 21.9567 uM
- JAK2 (Janus kinase 2)
- KLF5 (KLF transcription factor 5)
- MCHR1 (melanin concentrating hormone receptor 1)
- NPBWR1 (neuropeptides B and W receptor 1)
- NR1H4 (nuclear receptor subfamily 1 group H member 4): Potency 3.8895 uM
- PPARG (peroxisome proliferator activated receptor gamma)
- STK33 (serine/threonine kinase 33)
- TDP1 (tyrosyl-DNA phosphodiesterase 1): Potency 0.0508 uM; Potency 0.1276 uM; Potency 0.3162 uM; Potency 0.3264 uM
- TUBB (tubulin beta class I)
- VDR (vitamin D receptor)
